Organism: Homo sapiens
Source: Enrichr library Rummagene transcription factors
Set type: gene sets mined from supplementary tables of open-access papers
Resource: https://rummagene.com/

Genes (16):
TEAD1, IRF1, MAFB, DBP, HNF4A, CRX, ETS1, SOX10, STAT1, MZF1, ZNF354C, NR4A2, YY1, LEF1, KLF12, IL6

Gene set: PMC9928866-Table1.DOCX-9-EN1 EN1
Study: PMC9928866
